DNA repair complex
Homo sapiens, miEAA, miRPathDB GO Cellular component mature

microRNAs (4):
hsa-miR-100-5p, hsa-miR-155-5p, hsa-miR-324-3p, hsa-miR-361-5p
